Compounds and their targets, Probes & Drugs
Organism: Homo sapiens
Each line gives the genes, then the name.

ELANE (covalent); CELA2A (covalent) -> PD134961
ELANE (covalent); CELA2A (covalent) -> PD134963
ELANE (covalent); CELA2A (covalent) -> PD134967
ELANE (covalent); CELA2A (covalent) -> PD134969
ELANE (covalent); CELA2A (covalent) -> PD134971
ELANE (covalent); CELA2A (covalent) -> PD134975
ELANE (covalent); CELA2A (covalent) -> PD134977
ELANE (covalent); CELA2A (covalent) -> PD134979
ELANE (covalent); CELA2A (covalent) -> PD134981
ELANE (covalent); CELA2A (covalent) -> PD134982
ELANE (covalent); CELA2A (covalent) -> PD134984
ELANE (covalent); CELA2A (covalent) -> PD134985
ELANE (covalent); CELA2A (covalent) -> PD134986
ELANE (covalent); CELA2A (covalent) -> PD134987
ELANE (covalent); CELA2A (covalent) -> PD134988
ELANE (covalent); CELA2A (covalent) -> PD134989
ELANE (covalent); CELA2A (covalent) -> PD134990
ELANE (covalent); CELA2A (covalent) -> PD134991
ELANE (covalent); CELA2A (covalent) -> PD134992
ELANE (covalent; biochemical pActivity 10.0) -> PD138160
ELANE (covalent; biochemical pActivity 10.22) -> PD138140
ELANE (covalent; biochemical pActivity 4.06) -> PD138109
ELANE (covalent; biochemical pActivity 4.1) -> PD138115
ELANE (covalent; biochemical pActivity 4.66) -> PD138113
ELANE (covalent; biochemical pActivity 4.8) -> PD138099
ELANE (covalent; biochemical pActivity 4.92) -> PD138097
ELANE (covalent; biochemical pActivity 5.1) -> PD138083
ELANE (covalent; biochemical pActivity 5.25) -> PD138111
ELANE (covalent; biochemical pActivity 5.37) -> PD138123
ELANE (covalent; biochemical pActivity 5.47) -> PD138101
ELANE (covalent; biochemical pActivity 6.17); CELA2A (covalent) -> PD134973
ELANE (covalent; biochemical pActivity 6.39) -> PD138095
ELANE (covalent; biochemical pActivity 6.48) -> PD138107
ELANE (covalent; biochemical pActivity 6.57) -> PD138117
ELANE (covalent; biochemical pActivity 7.31) -> PD138121
ELANE (covalent; biochemical pActivity 7.55) -> PD138093
ELANE (covalent; biochemical pActivity 7.6) -> PD138125
ELANE (covalent; biochemical pActivity 7.96) -> PD138158
ELANE (covalent; biochemical pActivity 8.34) -> PD138134
ELANE (covalent; biochemical pActivity 8.36) -> PD138156
